Organism: Homo sapiens
Source: Enrichr library Jensen COMPARTMENTS
Set type: proteins located in a subcellular compartment
Resource: http://compartments.jensenlab.org/

Genes (51):
KIF1B NDEL1 AP3S1 BLOC1S5 PAFAH1B1 AP3S2 BLOC1S3 BLOC1S4 OPA1 WDR81 HIP1R SPAST KIF1A AP3M1 CDKL5 UHMK1 MAPK1 AP3B1 RANGAP1 HPCA KCNAB1 MGARP RAB21 GRIK2 OPRM1
AP3D1 AKR1B1 WLS BLOC1S6 DTNBP1 SPG7 UCHL1 BLOC1S2 KIF4A SOD1 MAP2K4 FMR1 KLHL17 AP3M2 LRRK2 ADA GRIK3 DLG4 AP3B2 BLOC1S1 GABARAPL1 HAP1 CANX SNAPIN PQBP1
HIF1A

Set: Cell projection cytoplasm
